# pancreatitis

Organism: Homo sapiens
Source: Alliance of Genome Resources disease annotations
Evidence codes: IAGP association of genotype and phenotype; IDA direct assay; IEA electronic annotation; IEP expression pattern; IMP mutant phenotype

A pancreas disease that is characterized by inflammation of the pancreas.

Associated genes (59):
- BDKRB2 (bradykinin receptor B2): implicated via orthology, IEA based on Bdkrb2 (Rno)
- BNIP3L (BCL2 interacting protein 3 like): marker via orthology, IEA based on Bnip3l (Rno)
- CAMP (cathelicidin antimicrobial peptide): marker via orthology, IEA based on Camp (Rno)
- CASP12 (caspase 12 (gene/pseudogene)): marker via orthology, IEA based on Casp12 (Rno)
- CASP3 (caspase 3): marker via orthology, IEA based on Casp3 (Rno)
- CCL2 (C-C motif chemokine ligand 2): implicated, IMP PMID:16284287 | marker via orthology, IEA based on Ccl2 (Rno)
- CCL5 (C-C motif chemokine ligand 5): marker via orthology, IEA based on Ccl5 (Rno) | implicated, IAGP PMID:16614115
- CEL (carboxyl ester lipase): implicated via orthology, IEA based on Cel (Mmu)
- CNR2 (cannabinoid receptor 2): marker via orthology, IEA based on Cnr2 (Rno)
- CPA1 (carboxypeptidase A1): implicated via orthology, IEA based on Cpa1 (Mmu)
- CTRB1 (chymotrypsinogen B1): marker via orthology, IEA based on Ctrb1 (Rno)
- CTRB2 (chymotrypsinogen B2): marker via orthology, IEA based on Ctrb1 (Rno)
- CTSL (cathepsin L): marker via orthology, IEA based on Ctsl (Rno)
- CTSV (cathepsin V): marker via orthology, IEA based on Ctsl (Rno)
- DUSP1 (dual specificity phosphatase 1): marker via orthology, IEA based on Dusp1 (Rno)
- DUSP10 (dual specificity phosphatase 10): marker via orthology, IEA based on Dusp10 (Rno)
- DUSP6 (dual specificity phosphatase 6): marker via orthology, IEA based on Dusp6 (Rno)
- EGF (epidermal growth factor): marker, IEP PMID:20127414
- EGR1 (early growth response 1): marker via orthology, IEA based on Egr1 (Rno)
- ELANE (elastase, neutrophil expressed): implicated via orthology, IEA based on Elane (Rno)
- FDX1 (ferredoxin 1): marker via orthology, IEA based on Fdx1 (Rno)
- FGA (fibrinogen alpha chain): marker via orthology, IEA based on Fga (Rno)
- FGB (fibrinogen beta chain): marker via orthology, IEA based on Fgb (Rno)
- FGF21 (fibroblast growth factor 21): implicated, IMP PMID:19664632
- FGG (fibrinogen gamma chain): marker via orthology, IEA based on Fgg (Rno)
- HSP90AB1 (heat shock protein 90 alpha family class B member 1): marker via orthology, IEA based on Hsp90ab1 (Rno)
- HSP90AB3P (heat shock protein 90 alpha family class B member 3, pseudogene): marker via orthology, IEA based on Hsp90ab1 (Rno)
- HTR2A (5-hydroxytryptamine receptor 2A): implicated via orthology, IEA based on Htr2a (Rno)
- ICAM1 (intercellular adhesion molecule 1): marker, IEP PMID:12923961 | marker via orthology, IEA based on Icam1 (Rno)
- IKBKG (inhibitor of nuclear factor kappa B kinase regulatory subunit gamma): implicated via orthology, IEA based on Ikbkg (Rno)
- IL13 (interleukin 13): marker, IEP PMID:20100461 | marker via orthology, IEA based on Il13 (Rno)
- IL15 (interleukin 15): implicated via orthology, IEA based on Il15 (Rno)
- IL18 (interleukin 18): marker via orthology, IEA based on Il18 (Rno)
- IL1B (interleukin 1 beta): implicated via orthology, IEA based on Il1b (Rno)
- KLK1 (kallikrein 1): marker via orthology, IEA based on Klk1 (Rno)
- KLK2 (kallikrein related peptidase 2): marker via orthology, IEA based on Klk1 (Rno)
- KLK3 (kallikrein related peptidase 3): marker via orthology, IEA based on Klk1 (Rno)
- LEPR (leptin receptor): implicated via orthology, IEA based on Lepr (Rno)
- MET (MET proto-oncogene, receptor tyrosine kinase): marker via orthology, IEA based on Met (Rno)
- NOD2 (nucleotide binding oligomerization domain containing 2): marker via orthology, IEA based on Nod2 (Rno)
- PDGFA (platelet derived growth factor subunit A): marker via orthology, IEA based on Pdgfa (Rno)
- PDGFB (platelet derived growth factor subunit B): marker, IEP PMID:21750433
- PPARG (peroxisome proliferator activated receptor gamma): implicated via orthology, IEA based on Pparg (Rno)
- PRSS1 (serine protease 1): marker via orthology, IEA based on Prss2 (Rno) | implicated, IAGP PMID:8841182
- PRSS3 (serine protease 3): marker via orthology, IEA based on Prss2 (Rno)
- REG3A (regenerating family member 3 alpha): marker via orthology, IEA based on Reg3b (Rno)
- REG3G (regenerating family member 3 gamma): marker via orthology, IEA based on Reg3b (Rno)
- SELL (selectin L): marker via orthology, IEA based on Sell (Rno)
- SERPINA1 (serpin family A member 1): marker via orthology, IEA based on Serpina1 (Rno)
- SERPING1 (serpin family G member 1): implicated, IDA PMID:9176084
- SMO (smoothened, frizzled class receptor): marker via orthology, IEA based on Smo (Rno)
- SPINK1 (serine peptidase inhibitor Kazal type 1): implicated, IMP PMID:8674801
- TACR1 (tachykinin receptor 1): implicated via orthology, IEA based on Tacr1 (Rno)
- TBXA2R (thromboxane A2 receptor): implicated via orthology, IEA based on Tbxa2r (Rno)
- TLR2 (toll like receptor 2): marker via orthology, IEA based on Tlr2 (Rno)
- TLR3 (toll like receptor 3): marker via orthology, IEA based on Tlr3 (Rno)
- TLR4 (toll like receptor 4): marker via orthology, IEA based on Tlr4 (Rno)
- VCAM1 (vascular cell adhesion molecule 1): marker, IEP PMID:12923961
- XDH (xanthine dehydrogenase): marker via orthology, IEA based on Xdh (Rno)

Further genes annotated to more specific terms (86):
- ADCYAP1 (adenylate cyclase activating polypeptide 1)
- AGER (advanced glycosylation end-product specific receptor)
- APOA4 (apolipoprotein A4)
- ARG1 (arginase 1)
- ATP2A2 (ATPase sarcoplasmic/endoplasmic reticulum Ca2+ transporting 2)
- BAD (BCL2 associated agonist of cell death)
- BCL2L1 (BCL2 like 1)
- BECN1 (beclin 1)
- BIRC5 (baculoviral IAP repeat containing 5)
- BMI1 (BMI1 proto-oncogene, polycomb ring finger)
- BTG2 (BTG anti-proliferation factor 2)
- CA1 (carbonic anhydrase 1)
- CA2 (carbonic anhydrase 2)
- CALCA (calcitonin related polypeptide alpha)
- CBS (cystathionine beta-synthase)
- CCK (cholecystokinin)
- CD163 (CD163 molecule)
- CD46 (CD46 molecule)
- CD59 (CD59 molecule (CD59 blood group))
- CDKN1A (cyclin dependent kinase inhibitor 1A)
- CFTR (CF transmembrane conductance regulator)
- COL1A1 (collagen type I alpha 1 chain)
- CTRC (chymotrypsin C)
- CTSB (cathepsin B)
- CX3CL1 (C-X3-C motif chemokine ligand 1)
- CXCL1 (C-X-C motif chemokine ligand 1)
- CXCL2 (C-X-C motif chemokine ligand 2)
- CXCL3 (C-X-C motif chemokine ligand 3)
- CYGB (cytoglobin)
- DLL1 (delta like canonical Notch ligand 1)
- EDNRA (endothelin receptor type A)
- F3 (coagulation factor III, tissue factor)
- F7 (coagulation factor VII)
- GLI1 (GLI family zinc finger 1)
- GSS (glutathione synthetase)
- HLA-DQB1 (major histocompatibility complex, class II, DQ beta 1)
- HMGB1 (high mobility group box 1)
- HSPA5 (heat shock protein family A (Hsp70) member 5)
- IFNG (interferon gamma)
- IL10 (interleukin 10)
- IL17A (interleukin 17A)
- IL1RN (interleukin 1 receptor antagonist)
- IL4 (interleukin 4)
- IL6 (interleukin 6)
- IRF9 (interferon regulatory factor 9)
- JAG1 (jagged canonical Notch ligand 1)
- JAK1 (Janus kinase 1)
- KIT (KIT proto-oncogene, receptor tyrosine kinase)
- KMO (kynurenine 3-monooxygenase)
- KRAS (KRas proto-oncogene, GTPase)
- LEP (leptin)
- MDM2 (MDM2 proto-oncogene)
- MIF (macrophage migration inhibitory factor)
- MIR155 (microRNA 155)
- MMP2 (matrix metallopeptidase 2)
- MTNR1B (melatonin receptor 1B)
- NFKBIA (NFKB inhibitor alpha)
- NGF (nerve growth factor)
- NGFR (nerve growth factor receptor)
- NOS1 (nitric oxide synthase 1)
- NOS2 (nitric oxide synthase 2)
- NQO1 (NAD(P)H quinone dehydrogenase 1)
- PDX1 (pancreatic and duodenal homeobox 1)
- PROC (protein C, inactivator of coagulation factors Va and VIIIa)
- PROCR (protein C receptor)
- PRSS2 (serine protease 2)
- PTAFR (platelet activating factor receptor)
- PTCH1 (patched 1)
- REG1A (regenerating family member 1 alpha)
- REG1B (regenerating family member 1 beta)
- RELA (RELA proto-oncogene, NF-kB subunit)
- RNF2 (ring finger protein 2)
- SELP (selectin P)
- SERPINC1 (serpin family C member 1)
- SERPINE1 (serpin family E member 1)
- SERPINF1 (serpin family F member 1)
- SERPINF2 (serpin family F member 2)
- TBXAS1 (thromboxane A synthase 1)
- TGFB1 (transforming growth factor beta 1)
- TLR9 (toll like receptor 9)
- TNF (tumor necrosis factor)
- TNFRSF1A (TNF receptor superfamily member 1A)
- TNFRSF1B (TNF receptor superfamily member 1B)
- TREM1 (triggering receptor expressed on myeloid cells 1)
- UGT1A7 (UDP glucuronosyltransferase family 1 member A7)
- VWF (von Willebrand factor)

Identifier: DOID:4989
Synonyms: pancreatitides
Parent terms: is a pancreas disease; is a Inflammation
Child terms with annotated genes: chronic pancreatitis (31); acute pancreatitis (74); alcoholic pancreatitis (5)
